Transcription factor: EPAS1 (endothelial PAS domain protein 1) (part 1 of 2)
Species: Homo sapiens
Database: TFLink, small- and large-scale evidence

Targets (4458):
PPCDC, MSRB1, ATP5F1B, PLAU, B4GAT1, TMEM260, FABP3, HSPB2, CRYZ, ASB2, DDX31, MKX, FAM240B, NCBP2AS2, ZNF148, ZBTB14, SAMD9, HHAT, DARS1, SFXN2, NCOA2, HNRNPUL2, LAT2, CAAP1, ZNF114,
ZNF432, CYB561A3, MALSU1, STRBP, TRMU, BICD1, HDAC7, FDPS, SLC22A23, FAM43A, SPATA20, C10orf67, CLIP4, IPO8, C9, HIVEP3, IFIT2, AP3S1, NGLY1, VAMP1, CNKSR3, RXFP1, GNAT2, ATP2B4, PHF20,
VPS13D, RNASE4, PHF11, DCTN6, EXOC4, CPE, IMPDH2, THAP12, RAB27A, SLC50A1, ZBTB35, PTMA, AMZ1, TXNDC12, SYS1-DBNDD2, ANK2, ZNF628, HIPK3, PTP4A2, RBL1, CCDC126, SH3RF2, SETD5, NECAB3, CBX4,
DAB2, KGD4, SPATS2L, EXOC3L1, DCAF7, GOLM2, ZNF652, PTPRA, RPS14, TMEM9, ZFYVE26, PPP6R1, MAB21L1, HMGCL, ANOS1, PUS10, ESPNL, PDK1, CLEC2B, MROH9, RSAD1, BRK1, SPAST, KMT2E, ZMIZ1,
ZFTRAF1, ZMYM6, SLC15A4, CCDC88A, MED25, MRPS23, CLDN6, SIKE1, STK17B, CDC7, RPS7, DGKD, SRSF1, CTSB, ALDH5A1, FXYD5, NPIPB8, L1CAM, YWHAG, ACBD5, TEX15, KCTD16, FOXN2, PSMG2, PATZ1,
GSTA5, TTLL10, GCLM, CCDC9, CRY1, PIGQ, KL, ITPR2, KDM2B, UCK2, FHIP2A, ADTRP, ATXN10, SWAP70, TBC1D13, PDK3, MT2A, LOC441493, CHRNA1, MYG1, TRIM23, PYCARD, DZIP3, SKIC3, DRC9,
MMP13, WASL, COX20, TAFA2, IDI1, TRAPPC10, FBL, RHOD, TSKU, UTP18, ANKRD37, PDZD2, PTPRM, FBXO38, OPA3, MTNAP1, EZH1, RALB, PRR16, KMT5C, TP53I3, MAGI2, TMBIM6, HOXB3, COMMD1,
SLTM, WSB1, R3HDM2, TMEM263, ZBTB21, H2BC18, BCAP29, POU2F1, TM4SF19, ZNF581, MYC, PIWIL4, MTIF2, SLC11A1, CDK15, ADCY7, PCNX4, PSIP1, CREB3L4, GRIP1, MINDY2, ABCB10, ZSWIM9, EID2B, MIIP,
DYNLL1, SPINT2, HDAC5, PHF12, POLR2A, DAXX, NMNAT1, MITD1, YY1AP1, ZNF33A, B4GALT4, NMT1, FRMD3, FSIP1, YIPF5, DHX15, PPP1R8, SIX5, TIPE1, CCDC57, SPRY1, ABCB9, GAPVD1, PNRC1, IRAG1,
MAPK13, NUP43, ABCC1, KLHDC7A, TMEM116, RABGGTA, EPN3, ARPP19, NOLC1, DCAF17, KANSL3, SPRTN, WDFY2, STRADA, NAA50, UGP2, C4BPB, IPO13, KCP, PDE4C, CACNA2D4, OXLD1, SP140, ARHGAP27, ZDHHC17,
GTF2E1, PPIB, SDC4, APBA2, PDLIM1, RCAN1, CTSH, TMEM167B, ZSCAN30, LRRC28, SPATA7, MSL2, ARID4B, SIGLEC15, WDR43, C17orf75, FLNC, CHD2, FBXO46, ENO2, LMO7, RGS12, INTS12, HACD2, ADH5,
CASKIN2, KIFC2, DDX50, ZCCHC24, NR5A2, IZUMO4, IL10RA, HSPE1, RXRA, PTHLH, ZNF821, SSR1, ARFIP2, UNC93B1, PARN, SERF2, GRPEL1, CCDC167, GPT2, RTF2, POGLUT1, LTBP1, RSBN1, MTFR1, GMNN,
EPHB4, DEDD2, MAST4, SSBP1, TRPM7, NAGLU, XIRP2, METTL8, FGFR1, WWC3, MSC, NAALADL2, SLC2A3, WDR26, NAIF1, ADPRM, NUCB2, KLK2, TTC7A, SHF, RCC1, WDR24, ZNF337, PLD6, PRPF40A,
FUT8, IL1RAP, ZNF276, MZT2A, P3H4, AGAP3, FZR1, ANKRD1, SCAND1, MKS1, MAZ, SERPINH1, CHMP2B, CLUL1, PARP15, GDF5, IQCN, ZBTB38, S100A16, CCDC47, SERPINE1, FAM110A, FASTKD4, HRH1, PSMD9,
UBP1, NDUFAF7, YJU2B, NPTXR, TRMT1, LGALS1, TATDN2, RNF145, WDR89, BLM, GOLT1A, DYNLT1, IL6R, LSM4, GNAS, TNFSF14, AHCYL1, LMCD1, USF2, SFXN1, GLG1, FLOT1, P4HA1, CTNNA1, PPP1R16A,
DHRS2, PRICKLE3, FBXL17, LIMS1, THAP4, POFUT2, SLC7A6, HARS1, MTHFD2L, KPNA6, ZMYND11, FAM234B, SEC24A, PSMB3, COX5A, ANXA6, RRP9, SLC14A1, ZNF611, ZC3H12A, RELL2, ZNF598, JAK2, TSEN54, USP43,
TRIM6, STAG2, KLHL14, PRCD, FZD1, CASP8, ZNRF1, TXLNA, IST1, POC1B, EIF3B, SPINK5, OBSL1, PTPN9, PLD1, S100A2, KDR, TNFRSF10C, MYH10, KCNIP3, RWDD4, KRT17, GABARAPL2, CITED2, RAB25,
ALKBH2, NUSAP1, SPSB2, WFIKKN1, CRTAP, HAMP, CYRIB, GPC6, DAW1, CCDC9B, SLC7A6OS, GOSR1, CCT5, BCAM, DEAF1, TRMT6, AGTPBP1, CAMSAP2, PPP3CA, RIPK4, IPPK, RNF207, SMCR8, RALGDS, PRIM1,
RPS15A, NCBP1, AHSA1, GLS, CYB5B, GABBR2, COTL1, RND3, TPST2, DENND2B, TMCO2, MCF2L2, GTF3C4, RRAGD, TAF1, CDA, ALG9, ALDH1A2, HSD17B2, INSR, NUCLEOLIN, NDUFS7, CHMP3, INTS11, METTL1,
MFSD1, PLEK2, CCHCR1, ERRFI1, NOPCHAP1, RIPK1, PPA1, TNIP2, UBE2W, NBEAL1, EDEM3, VPS8, GPBP1, SLC14A2, EMC8, ARID1B, DAP3, WARS1, DOT1L, DNAH11, COL16A1, PIK3R1, B9D1, PPP1R11, RELA,
AP3M2, METTL15, NKIRAS2, ZDHHC13, TRIM59, NR3C1, SPTB, RRAGA, SLC25A13, CENPL, H2AJ, ZFYVE28, ADAT2, IL23A, CALU, PSMD2, PPIP5K2, IRS2, ADAMTS3, BCL11B, DSN1, SENP8, SH2D2A, PRR4, NSMCE2,
RANBP1, PNN, UCN2, S100A11, C4orf33, RDM1, RALGPS1, TRBV30, ESPN, HELZ, PARK7, TF, CNOT8, PLEKHH1, FLT1, VWDE, ZNF425, ZFAND1, KHK, CALHM6, STT3A, CHIT1, CPNE8, ACAD11, SYNCRIP,
LMAN1L, KCNMA1, SEMA3B, BBOX1, MUS81, KIF12, CCDC196, STARD13, CDCA3, SAFB, TK1, ANP32E, METTL23, ABR, RTTN, LGR5, CDKL1, RNF183, CTCF, RETREG2, HPN, OSBPL1A, KRR1, PLEKHA5, SKP1,
CLU, MED24, EDN1, PPIL2, HSP90AB1, PYGL, SNX1, PIGX, HNRNPD, GNA13, ABL1, WASHC4, CDKN2C, TSC22D4, PPFIA1, BPIFB2, CPSF3, PPP4R3B, SLC25A51, SORL1, CEP83, DNAJC9, ME1, BPHL, IRAK4,
BNC2, FAM114A1, SIL1, MOSPD2, DIXDC1, GJC1, NPHP3, IGF1R, ARID4A, EPRS1, SPRYD7, PLIN2, FZD3, SFT2D3, TMED10, MCRS1, RAPGEF5, GPCPD1, ODR4, GPI, ZNF609, PPP1R3E, CCDC174, UFSP2, ZKSCAN8,
UQCC4, KLF10, PDP1, TM4SF18, SLC35A1, ZKSCAN5, HLCS, BMAL2, ZNF334, LPCAT4, CYREN, DPP4, PANK1, CLTC, TULP3, STK10, G3BP2, SRGAP3, SGIP1, ADGRL1, MT-CO3, APCDD1L, PIK3IP1, KCNN1, LDLR,
MRPS24, ZNF517, TRIM42, RAB14, DDX5, NUDT2, CREB3, ACAD9, DAGLB, SEC61G, ASAP2, KDM5C, LDB1, COPS5, PRPSAP1, MLLT3, CTTN, ARID3C, ATXN7L1, ZNF266, TMCO4, FAM193B, KRT19, MTSS2, RASGEF1C,
HOOK2, EIF2AK3, HNRNPH1, VCAM1, TMEM165, ATP6V0D1, SHB, TMEM39A, EIF1AD, ENAH, KIAA1958, MGAT5, FN1, DGKG, APOA2, BABAM2, ZNF23, EFNA4, FAM168A, UBL5, NAT9, MTIF3, KRABD3, TCF19, RMDN1,
PKN2, BTBD16, ZSCAN25, CISD2, RBKS, PAGR1, DUSP16, SLC38A6, ZFHX3, CCNG2, SLFN11, STRC, FUS, KNTC1, DKKL1, EFHD1, WDR54, ZNF649, CFAP20, LIG1, KIZ, AP3M1, ATXN7, NCEH1, PIWIL2,
YARS1, XXYLT1, PLXNA4, CRIPAK, TBCB, IRF8, MAJIN, ELOVL6, XRRA1, CTHRC1, BCL9, GALNTL5, EPHB3, PKP3, SEC22C, AIFM2, SEPTIN7, TRNP1, KRCC1, RIC8B, MANSC1, UAP1, MRPL33, CACNG6, SEPTIN9,
DCLK1, ABCC3, CLDN11, DEF6, PLEKHG5, TRAF3IP2, MTHFD1L, MMD, SYVN1, ARHGAP12, PAPLN, ZNF775, RPAP1, NFE2L1, OCEL1, TSEN2, SELENOF, ZNF84, SNRPB, KANK2, NEK6, HBB, AAAS, SLC39A7, TMEM243,
CAMLG, MAP4K5, ATRN, PFKP, MMACHC, NXNL2, FSCN1, TECR, CFAP70, PRDX4, SCO2, FMN1, NDUFA13, ZNF638, GLIS3, LRRC37A3, SYNE1, RTKN2, RACK1, HDAC9, ZFP62, CEP112, VASP, FOSL2, KCNJ5-AS1,
GOLPH3, FZD5, STRA6, LDAH, PTBP1, ANGPTL6, NEMP1, RPS6KA1, SMAP2, S100A3, GALNT9, DUSP8, GOLGA5, AXL, SLC3A2, ACTR3, AMD1, DDIT4, SQLE, ELOC, KIF1B, TFPI2, KMT5B, MANBAL, TBC1D32,
POLR1C, RMI1, ASAP1, HMMR, NOP10, LAMA3, KPNA1, ATL1, PGAM5, NAMPT, COQ8B, CFAP91, CANX, ATF3, ALDH3B1, VDAC1, PCBP3, WASHC5, TAGLN2, NPC1, GPA33, ZNF562, RGCC, TMEM14A, BCL2A1,
ZFP36L1, RPS6KB1, RNASET2, ITPRIP, NR2F1, XPNPEP3, JAKMIP1, CAPRIN2, ISY1, SND1, KXD1, MT-ND2, HOXD1, TENM4, WEE1, PTCD1, DNAJC7, MTCL1, PAICS, NHS, TSPYL5, BIRC3, RCOR1, MRPL45, ANO8,
ANXA2, RNASEK-C17orf49, PMPCA, MAGI1, TNPO3, TEK, PRMT7, ROCK2, INTS2, CPLANE1, HSPA5, TCEA2, MAP3K9, TNFRSF10B, POLG, SLC25A12, RARB, PRKAA2, TMEM132A, SLC30A7, CCDC124, TIMM44, PPP1R10, LPAR6, PPIL3,
CXCR4, ASMTL, HBP1, AIDA, RAVER1, CEP63, SULT1B1, SH3TC2, NT5C, PPP2R1A, XKR9, H3-3A, PXYLP1, BRD4, NINL, BNIP3L, POU2F2, STT3B, GPATCH2, SARS2, SH2D4A, ZBTB25, ALDH3A2, GMPR2, EGR1,
KRT18, HSPB2-C11orf52, PTRHD1, PHLDA3, NOS3, SLC25A45, RABGAP1, HYCC2, CYP8B1, ZMAT5, PRKD1, DTD1, NFYC, TMEM205, DLAT, SEC23B, TTC1, SPRED1, EI24, AMPD3, PRIM2, PBRM1, NPM1, MID1, NGRN,
AIG1, KRTAP2-3, B4GALT7, ARPC4-TTLL3, TMED7, RHEBL1, ZBTB48, LEAP2, MACROD2, MSANTD3, GSK3B, C6orf120, ARL3, PKP2, PIK3C2A, GTF3C3, CEP43, TNFRSF10D, EFCAB7, KCNJ15, ZNF175, SEPTIN11, LRP1, HIVEP1, PDCD4,
MORC2, CD22, HEY1, PUF60, SYNE2, CPB1, ZNF57, CSTF1, PHLDB1, MTLN, TSN, RDH11, RBCK1, TTLL1, CFAP418, GFAP, RPL27A, EIF3K, MITF, SLC11A2, SDHAF2, B3GAT3, PIGM, SNRNP200, FAM13A,
CACNB3, ANKRD30A, MAPK1IP1L, ELP3, ATF5, RAN, PGAP3, HJV, SLC39A14, MEST, ZNF83, ZC3HAV1L, COX11, ACAP2, UIMC1, ADPRS, PJVK, CAPZA2, PDZD8, RABGEF1, LNX1, INAVA, RNF212, KDSR, VPS72,
DYRK1A, EIF3D, CNOT1, CIP2A, ZNF300, PDP2, OGDH, IFRD2, CENPK, COG3, VWA7, GRPEL2, RNFT1, TGS1, NLRP1, PITPNM1, CDCA2, NSL1, TIFA, NTAQ1, POLD2, SAMD11, PINX1, SLC25A26, PDZK1IP1,
SART1, FBXL12, MRPS27, MRPL38, CFLAR, DST, WDPCP, BZW2, IP6K2, ATG9A, NEK2, ATP11B, JUN, POP1, AFAP1, MARCHF7, MCRIP2, COPS3, CASP7, PRR5-ARHGAP8, DCLRE1B, HEXD, TIGD4, PGAM1, ANLN,
KANSL2, CELSR3, ST3GAL1, TARDBP, RUVBL1, MMUT, CSNK1D, CCN2, PDCD6IP, STK35, ACP5, PRDM4, PPID, H2BC12, LYPD6B, MATCAP2, TTC33, MED6, TIMP1, DUSP18, ZNF37A, PXT1, TCFL5, RNF187, SHLD3,
PYCR3, YAF2, COL10A1, ESYT1, SMAD7, DONSON, NPLOC4, PTPN14, CD36, CHST15, REX1BD, SYT5, CENPP, SLC22A2, ARV1, TNFSF10, PRKRIP1, SLFN12, PHAX, OSMR, IBTK, ACTN3, COMTD1, ITGAX, ABCB6,
CGGBP1, ARHGAP6, EXOC3, LBR, MKRN2OS, MAP7D1, RUNX3, BRDT, TIAM1, DPY19L1, FAAP20, UCP2, TMPRSS15, BCAS4, IGSF9, IRF2BP1, NKIRAS1, PKIG, CEP85, IDH3A, CTDSP1, PPP1R12C, EEF1AKMT4-ECE2, BBX, TLDC2,
LRRC8E, PRR12, SCAMP3, MIDEAS, TCP11L2, RABGGTB, RAB11FIP5, FNTB, CRK, YIF1B, ALOX5AP, BIN1, PRKCI, DNAJB5, PARP16, PRC1, LRRC8D, TMED1, NDUFC2, ETV6, ZBTB20, IGFBP7, SLC25A10, ZNF577, MYBL1,
CRISPLD2, RPL24, SLC37A2, TMEM138, STYK1, MBTD1, SLC25A36, MOGAT3, NR1H2, RGS20, OAZ2, USP12, MLH3, PRCP, ILF3, ARPC4, INPP5K, TK2, MED19, LAMB1, KIAA1549, ZNF670, COPZ1, MT-ND4L, HDAC3,
SERP1, ASCL5, HNRNPU, NUF2, PTK6, DCTN1, DAAM1, PWWP2A, DHRS9, RPTOR, UTP3, FASTKD1, ARHGEF16, FADS1, SPG21, TIGD6, LEO1, THUMPD3, ZNF613, DDX41, PIK3R3, UQCC1, TENT4A, TRIR, ZXDC,
IL21R, LIMA1, VPS33A, FLAD1, MFSD11, MAGI3, PHC3, TTC21B, HAGH, ALG14, TIPARP, NCOR2, CFDP1, DHPS, MRPL27, ACOT9, FTL, LMTK2, AGRN, ZNF780A, TBXAS1, RBM34, DNAAF10, ATG2A, SLC25A25,
EME1, CDC42EP4, PTRH2, MBTPS1, KIAA0319, VMA22, MCOLN1, SUPT4H1, NRSN2, PPP1R3C, SNX17, RIDA, MFSD12, SLC35A5, TYW1B, GART, KHDC4, KRT8, NME7, MAB21L3, TPD52, RNF10, LSM1, SQSTM1, ZNF768,
PDSS2, KPNA7, MRPL12, PCF11, KANSL1, STX16-NPEPL1, ATG12, KIN, NUTM1, CENPU, FAF2, ZNF7, PLCH2, ZNF395, AGPAT5, CISD1, AGO2, ZNF350, PSMC4, TCF7L1, COPS6, NOTO, KCNN4, AP1S3, EIF4A2,
TMEM51, NTNG1, YTHDF3, P3H3, SDC2, GPR176, UBA5, EIF1AX, GPR21, UVSSA, RASSF5, H2BC4, C11orf86, TMIGD3, NUMA1, KBTBD3, UQCRB, CCT2, SLC6A6, PFDN4, SRSF2, PLXNB2, S100A13, ZDHHC5, HDHD5,
RCBTB2, PPM1H, SLC44A4, FBXO33, RAD9A, JUND, USP35, HJURP, SYNPO, FOS, CNOT9, PEDS1, NFX1, SRP54, GRIN2A, EEF1A2, OTULIN, RAI14, PLAGL2, MARCHF3, RITA1, KPNA4, AAGAB, MCTP1, XTBD1,
KCNAB2, TNRC6C, DTWD2, VDAC2, TRIM55, PLXDC1, ISCA1, CSTB, ACADSB, AFTPH, PPP3R1, PDHX, POR, RNF114, POLR3E, COX4I1, TRIM38, LRRC9, IL33R, RNF32, PCIF1, DNAJC10, UBN2, TMEM217, LYPD1,
AARSD1, RAB40B, DDA1, LAMB3, IGFBP3, CWC25, ZNF335, DET1, BHLHE41, VIPAS39, SNX16, SS18L1, SRSF3, NAPEPLD, EXOSC4, OTUD4, RBM4B, NCBP2, GYS1, LTBP3, GTF3C1, RAD1, ATP1B1, SHARPIN, SPAG1,
AP3D1, F12, TFAP2A, TAP2, POLM, C11orf98, TRPV2, SLC4A2, PCDH1, CLINT1, CPSF7, NEBL, PLCB1, PDXK, KIAA0930, GCLC, BTLA, F7, NOP56, SUSD6, POLE2, IMMP2L, CHKA, TACC1, DSE,
DGKA, FUZ, PDLIM7, GCNT3, CLEC2D, SOX5, MCMBP, CASZ1, ARHGEF6, DUSP14, PPP1CC, PLCG1, PKD1L2, PLGRKT, MAP4K1, ERGIC1, STAM2, TP53I13, SLC25A40, CERS5, FBF1, TEF, KIFBP, ZNF160, NDC1,
C19orf38, TSNAX, AP1G2, TOB2, ARL14EPL, VAPB, TIMM10B, KAT7, LRRC7, PPRC1, RWDD3, SECISBP2L, NDUFC2-KCTD14, SPNS3, LMNTD2, UGT2B4, DDHD1, DENR, TXLNB, ABLIM1, PAX8, FYN, DDRGK1, CCDC107, HLA-DMB,
VPS51, NME2, LAMC2, CLPX, LSM5, FCHSD2, LARS2, SBF2, SACK1F, GNPNAT1, PRSS8, GCAT, EMILIN1, CNNM4, CCT3, TOMM6, SC5D, CDH1, TTI2, SLCO1B7, PCBP1, ZNF497, PTGES3L, BCKDHA, DOK4,
UPP1, JMJD4, RFC2, ZNF653, FKBP1A, EIF4H, NBEAL2, MT-ATP8, VPS37C, SLC39A13, ZNHIT1, RBAK, DORIP1, IFT38, SEC24C, SPIRE1, PMP22, RC3H1, MGRN1, RFC1, CCNL2, TIGD5, PIGA, LMAN1, PLOD3,
ZNF555, COL1A1, EXTL2, INTS4, ARHGAP20, MGAT1, NTN1, SPEF1, ZER1, RNF43, TEPSIN, CAST, CDH16, MAL2, AHCYL2, STK32C, AP4B1, HLX, PRH1, GTSE1, CHID1, CNIH3, CLK3, PGK1, PPHLN1,
ARSB, NOC3L, TMEM18, IHH, C11orf52, RRP12, IFT172, HERC4, NOL7, SLC22A5, DOCK7, TBX18, PHRF1, TMEM126A, SIK3, PLPPR2, SSBP2, CACNA1A, TBC1D31, KMT2C, MNMIP1, LRRC46, SIX2, NIT1, ZNF589,
VPS13C, GPATCH8, HAUS8, LGALS3, EOLA1, METTL9, STRIP1, CYP1B1, RHBDD2, SINHCAF, LRRK1, IRS1, SLC38A2, ARFGEF3, DOCK8, SMAD6, PIP5KL1, DCP2, THY1, NUDCD2, EIF4ENIF1, PRR5, RAB21, FNIP2, ADAM17,
ORMDL1, MYO1C, FAN1, GANC, CHMP7, CDKN1B, RASSF2, RHBDF2, S100A6, MIEF1, PLEKHG2, TMEM65, ASL, TRAP1, TPM1, HYKK, DOCK2, KCTD10, COXFA4L2, RPL27, OSBPL10, ZMIZ2, ZHX1, SETBP1, CORO1C,
MIA2, PBX1, TBX15, HYAL3, KIF16B, ATG16L1, LMNB1, ATP8A1, PRR14L, ST6GAL1, NADK, SOCS5, ZNF16, RNF168, MICB, DUSP6, UBE2V2, ENO3, ATP13A2, RALGAPB, TXNDC5, ELL, ZBTB43, VPS28, ELF1,
IPO11, P4HTM, DENND1B, FAHD1, OFCC1, CLCF1, CEP290, DDX17, FADS2, FBXW11, ARL4A, C8orf33, ANKRD26, DCTN4, SP6, GPR157, CLASP1, DHDDS, COMMD9, URM1, RCOR3, PHF1, PSMA1, ZNF696, HYAL2,
ATP2C1, CARINH, GHR, SUFU, RECQL5, H3C1, ACTG1, PHC2, C3, CREM, DCTN2, RTN4, UGT2A3, FBXO9, ZNF687, NOL4L, PITPNB, ARIH1, CPED1, CCDC122, MTCP1, CD68, RAB15, GPAT3, IGF2BP3,
STRN4, PHF19, ATIC, ACTR5, STARD10, MRPL10, CRLS1, TADA3, ZNF12, URGCP, PTGER4, MPP3, BCAR3, FAM162A, PCED1A, PPP6R2, PTPRZ1, FRMD5, GNL3, PKM, ARHGEF2, NRP2, RIGI, FSTL3, NFAT5,
MZT2B, IFITM10, TEAD2, GALK2, BCL6, TRIM41, ZNF585B, SRSF4, PARD6B, ASNSD1, THOC1, FOXP2, SRC, AMZ2, RUSF1, PDPR, MLST8, LIN54, RPF2, SLBP, CATSPERD, CUTA, MNT, THADA, CAP1,
USPL1, CRYZL1, MYL12A, DCPS, OSGIN2, IQANK1, FAM174A, KLF3, FRS3, ATP6V1A, KCNH1, CDT1, MYCBP2, PIAS1, EMC2, PSMB9, RNF2, ING3, MMADHC, GDE1, ODAD1, APP, CLN8, KRT80, STC2,
RFT1, CTSA, CDC42EP1, ZGRF1, DCAKD, TMEM170A, TOB1, CTNNB1, RPL18, P2RY11, CLTA, CCDC149, FYTTD1, CDK19, TOP1, ADGRA3, CLPP, ZNF860, MYCL, RPS8, CHD1L, JPT1, TICAM2, APOLD1, GPR137C,
ADK, EIF4G1, APOA1, ACAD8, VPS26A, KAT14, DCP1A, EFHC1, CSNK1A1, FAM174C, MICALL1, SBNO1, XPO5, ARRDC3, SLC38A12, SMC2, MARVELD1, ITGB4, ATG3, LCORL, GCHFR, ACYP2, NOXO1, MELTF, ZNF384,
MOB3A, ENC1, ING4, SDHAF3, CLK4, MFSD8, TM9SF3, AURKAIP1, H1-2, AQP4, PRICKLE4, BCR, AATF, HECTD1, PSMF1, SCLY, ARSK, ABCA5, MCM2, COQ9, KLLN, NR6A1, FBXL2, ANGPTL8, CDHR3,
RAD51B, ZBTB37, TUBA1B, DNAJC2, ANKRD60, EEF1D, CILK1, KCNH5, MYO10, HNF4A, CDIPT, CHD1, SMYD2, JAG1, SERTAD2, DDX10, SIRPB1, KDM4B, FOXO1, LTBP4, ABCF1, APOL1, ARL10, TBX3, RUBCN,
MAN2C1, RIPOR1, AKT1S1, AURKA, TRMT44, CCDC190, KIAA0753, THRAP3, NFKB2, ETFRF1, RBFOX2, TRIM9, MTF2, SYT12, SOCS3, PWP1, GBA2, CHMP1B, SLC30A8, NCOA7, HADHB, VPS16, PRKCE, SZRD1, PDZD7,
BCKDHB, IER2, MEF2C, SACM1L, C8orf58, DENND5A, TM9SF4, MTHFR, WDR45B, ACTN1, ENPP2, UXS1, TAOK1, WNT2B, GOLGA1, RNF175, CDK6, PLPP3, KLHL5, MYO9A, C9orf43, GPC1, METTL6, PTPN2, RHOC,
BCL2L1, AP2S1, CRYBG3, CARD19, SEMA3A, ZNF81, ACACA, PBX2, RBX1, MCFD2, COG5, PUM2, ZNRD2, SMAP1, TRAM2, PRR15, TTC9C, PDZK1, CNKSR2, JKAMP, STX1A, GIT2, ICA1L, CDCA7L, RPL31,
HLA-DMA, CD164, VGF, WDR5B, LY6K, GRK6, SOX12, VPS13B, TNFAIP3, TARS1, CNOT7, POLE3, ECH1, USP15, PATL2, GTPBP3, TGIF2, SRRT, DAG1, STEAP3, CLDN4, UBE4B, NSUN2, BAG4, SLC39A10,
DNAJB9, PSMB5, SOX7, PEX13, LIMD1, SH3RF1, PDIA6, COPS7A, ZC3H6, LRP12, DHODH, MEMO1, MBD1, SLC20A2, SH3BP5L, ZNF782, WBP2, BRAT1, TBC1D19, HSPD1, ATL2, INTS10, SMARCAD1, SLCO4A1, SEC11A,
RNF126, GMFB, SERPINB8, UBE2D2, GMEB2, MRPL4, KIAA1191, ZC3H3, ID1, RAPGEF6, KRTAP2-4, KRTAP20-4, SLC35C1, HSF1, MMP14, ATAD3A, IKBIP, NCAPG2, NIBAN1, RAB27B, OGA, AFMID, HNRNPA1L2, ITGAM, HIBCH,
ZNF891, CFAP20DC, CNTNAP1, SLC2A11, IL11RA, TLR6, CFL1, ATR, STK25, ADAR, HMGXB3, ATP13A4, EWSR1, TDP2, RAB40C, PRKCSH, MMS22L, ANKRA2, MXI1, SPSB1, CARD10, TAF12, ATP2A2, ZC2HC1C, TP53TG5,
RHOBTB3, CYCS, ESPL1, PAAF1, TBL2, EEF1A1, DPY19L4, WDR12, SNX13, GATC, INPPL1, KCTD11, ARMC5, SLC25A4, SLC25A11, CCNH, EXT1, INHBE, EXOC7, OXSR1, KCNK3, ATP13A1, SSRP1, ETV2, FANCM,
EBLN2, CNOT6, RABIF, CCNI, PCNX1, TRIOBP, SEMA4A, CA9, SRD5A3, RANBP9, CSF1, SNAPC3, CUX1, CDON, THEM6, ELP6, ABT1, ATG14, CDC50A, AVPI1, DYNC2LI1, HOXB9, SAFB2, CCAR2, EXOSC8,
PRRT2, ZNF397, KLHDC3, NBPF1, RIOK3, ANG, SYTL1, MRPS18B, OIP5, RASSF8, SH3TC1, GMCL1, VIM, OSBPL8, RHBDD1, NEIL2, FERMT1, ARL6, UQCRQ, NUB1, TMCO6, SNX12, SETD6, CCDC110, FAM227B,
ADM, PSD3, UTP15, WDR5, GALNT10, CSNK2A1, RRAD, CDH3, USP37, PPA2, CNGB3, SPHK2, PAXBP1, PES1, CYP27B1, SNTB2, SNX24, ZNF615, EIF2S1, ARK2C, SYTL3, NANOS3, NAA30, ITGB2, RGS5,
PCBP2, ECPAS, RSF1, TFB1M, TP53I11, TSSK6, ACOT2, USP39, NDUFAF8, NEK7, SMIM36, CNGB1, LARP7, OMG, ZNFX1, NRBP2, CT62, AZI2, ATP5MF, CCDC86, PRR7, ERLIN1, QKI, HADH, CIART,
UBA6, TASOR2, DPYSL4, MED23, SPCS2, ZRANB3, ARAP1, AKAP9, NDUFAF6, SLC1A5, COBLL1, MCCC1, DNMT1, CAPS2, RAB11FIP1, ZNF672, RUNX1, ARHGAP1, INSIG1, SPATA17, CASTOR3P, PTX3, RAB20, SPATA13, TCHP,
LY6G5C, RHOQ, GNB2, PER3, PICALM, TRAPPC9, DSP, CXXC5, MYH9, TUBD1, REPIN1, DERPC, BRWD1, SLC52A3, SH3BGRL2, WDR1, TACO1, IQGAP3, H2BC3, LRP10, SLC2A1, VKORC1, SLC41A2, SCN1A, NOTCH1,
EMC6, INTS3, CIPC, TAS2R14, TBC1D14, MSMP, MRPS28, MICAL2, NECTIN3, TINAGL1, MTFP1, ZNF623, ULBP3, TSNAX-DISC1, ITGB1BP1, UBE2C, NAB2, DELE1, PHLPP1, HCN3, STARD3, DMXL2, DBF4, MTERF3, RAPH1
